# granular corneal dystrophy 2

Organism: Caenorhabditis elegans
Source: Alliance of Genome Resources disease annotations
Evidence codes: IEA electronic annotation

An corneal granular dystrophy that is characterized by recurrent erosions and stellate or thorn-like opacification located in the cornea, hyaline and amyloid deposits in the stroma, and progressive vision loss later in life, and has material basis in autosomal dominant inheritance of mutation of transforming growth factor beta-induced gene on chromosome 5q31.1, which encodes keratoepithelin. Abnormalities lead to increased hyaline and amyloid protein deposition and disruption of the corneal surface.

Associated genes (1):
- F26E4.7 (FAS1 domain-containing protein): implicated via orthology, IEA based on TGFBI (Hsa)

Identifier: DOID:0060444
Synonyms: ACD; Avellino corneal dystrophy; CDA; CGD2; combined granular-lattice corneal dystrophies; combined granular-lattice corneal dystrophy
Parent terms: is a granular corneal dystrophy
